Compound: Kinome_1261
Species: Homo sapiens
Database: DSigDB
Evidence: kinase inhibitor profiling, Roche panel

Targets (2):
- CDC7 (cell division cycle 7): Ki 0.125893 nM
- AURKA (aurora kinase A): Ki 2.51189 nM
